Cell type: Conventional dendritic cell 1(cDC1), Spleen
Species: Homo sapiens
Database: CellMarker 2.0
Papers: scRNA-seq assessment of the human lung, spleen, and esophagus tissue stability after cold preservation. Genome biology 2020 (PMID 31892341) | Single-cell RNA sequencing reveals the heterogeneity of liver-resident immune cells in human. Cell discovery 2020 (PMID 32351704)
Tissue: Spleen
Condition: normal

Marker genes (4):
- CLEC9A (C-type lectin domain containing 9A): experiment (PMID 31892341, 32351704)
- H4C3 (H4 clustered histone 3): reported as HIST1H4C; experiment (PMID 32351704)
- PTTG1 (PTTG1 regulator of sister chromatid separation, securin): experiment (PMID 32351704)
- XCR1 (X-C motif chemokine receptor 1): experiment (PMID 31892341)
